Organism: Homo sapiens
Source: miEAA, GO Annotations indirect mature

microRNAs (146):
- hsa-miR-450a-2-3p
- hsa-miR-6751-3p
- hsa-miR-335-5p
- hsa-miR-4323
- hsa-miR-21-5p
- hsa-miR-302d-5p
- hsa-miR-548b-3p
- hsa-miR-34a-5p
- hsa-miR-367-3p
- hsa-miR-4749-5p
- hsa-miR-4677-3p
- hsa-miR-302a-3p
- hsa-miR-5699-5p
- hsa-miR-4703-5p
- hsa-miR-515-5p
- hsa-miR-6875-3p
- hsa-miR-6750-3p
- hsa-miR-4511
- hsa-miR-483-3p
- hsa-miR-5697
- hsa-miR-6760-3p
- hsa-miR-32-5p
- hsa-miR-95-5p
- hsa-miR-4305
- hsa-miR-619-5p
- hsa-miR-6165
- hsa-miR-6506-5p
- hsa-miR-4753-5p
- hsa-miR-146b-3p
- hsa-miR-4269
- hsa-miR-5579-3p
- hsa-miR-6715b-5p
- hsa-miR-3130-3p
- hsa-miR-6885-3p
- hsa-miR-4325
- hsa-miR-1227-5p
- hsa-miR-4529-5p
- hsa-miR-92b-3p
- hsa-miR-2277-5p
- hsa-miR-302e
- hsa-miR-520c-3p
- hsa-let-7b-5p
- hsa-miR-501-5p
- hsa-miR-193b-3p
- hsa-miR-1976
- hsa-miR-92a-3p
- hsa-miR-373-3p
- hsa-miR-4524b-3p
- hsa-miR-1199-5p
- hsa-miR-4303
- hsa-miR-375-3p
- hsa-miR-4692
- hsa-miR-34c-3p
- hsa-miR-519e-5p
- hsa-miR-4775
- hsa-miR-520a-3p
- hsa-miR-519a-3p
- hsa-miR-1297
- hsa-miR-1277-5p
- hsa-miR-107
- hsa-miR-10b-3p
- hsa-miR-3613-3p
- hsa-miR-1266-3p
- hsa-miR-204-5p
- hsa-miR-302c-3p
- hsa-miR-6776-3p
- hsa-miR-1290
- hsa-miR-876-5p
- hsa-miR-4465
- hsa-miR-6777-5p
- hsa-miR-4444
- hsa-miR-3922-5p
- hsa-miR-29b-3p
- hsa-miR-372-3p
- hsa-miR-3167
- hsa-miR-17-5p
- hsa-miR-520e-3p
- hsa-miR-3944-5p
- hsa-miR-5589-3p
- hsa-miR-653-5p
- hsa-miR-29c-3p
- hsa-miR-302d-3p
- hsa-miR-6762-5p
- hsa-miR-3175
- hsa-miR-6845-5p
- hsa-miR-519b-3p
- hsa-miR-614
- hsa-miR-152-5p
- hsa-miR-3074-3p
- hsa-miR-519c-3p
- hsa-miR-3658
- hsa-miR-590-3p
- hsa-miR-5572
- hsa-miR-25-3p
- hsa-miR-1228-3p
- hsa-miR-484
- hsa-miR-4468
- hsa-miR-136-5p
- hsa-miR-103a-3p
- hsa-miR-4479
- hsa-miR-5089-5p
- hsa-miR-6832-3p
- hsa-miR-6884-3p
- hsa-miR-5004-3p
- hsa-miR-26a-5p
- hsa-miR-5692b
- hsa-miR-6840-3p
- hsa-miR-6782-3p
- hsa-miR-128-1-5p
- hsa-miR-6807-5p
- hsa-miR-28-3p
- hsa-miR-363-3p
- hsa-miR-142-3p
- hsa-miR-192-5p
- hsa-miR-302b-5p
- hsa-miR-4742-5p
- hsa-miR-26b-5p
- hsa-miR-3195
- hsa-miR-128-3p
- hsa-miR-1539
- hsa-miR-552-5p
- hsa-miR-4260
- hsa-miR-29a-3p
- hsa-miR-6793-3p
- hsa-miR-520d-3p
- hsa-miR-4514
- hsa-miR-4668-3p
- hsa-miR-767-5p
- hsa-miR-3942-5p
- hsa-miR-5692a
- hsa-miR-3692-3p
- hsa-miR-6889-5p
- hsa-miR-7156-3p
- hsa-miR-128-2-5p
- hsa-miR-7703
- hsa-miR-5702
- hsa-miR-302b-3p
- hsa-miR-4706
- hsa-miR-520b-3p
- hsa-miR-500a-5p
- hsa-miR-224-5p
- hsa-miR-5692c
- hsa-miR-129-5p
- hsa-miR-211-5p
- hsa-miR-510-5p
- hsa-miR-34a-3p

microRNA set: entrainment of circadian clock (GO:0009649)
